Organism: Homo sapiens
Source: ChEA3, Enrichr query co-occurrence library
Content: the 300 genes that most often appear with the factor in gene lists submitted for enrichment analysis

Co-occurring genes (299):
FOXC2, FOXC1, TINAGL1, KLF4, DLEC1, FOS, SERPINE1, NR2F2, SOX9, BHLHE40, CDH11, FOXF1, EGR1, SNAI2, ETS1, TGFBI, OSER1, MSX2, AURKB, PXDN, RUNX1, LOXL2, TBX2, PTP4A3, PRDM1,
COL5A1, TBX3, PITX1, FOXQ1, GATA6, HMGA2, KCNMA1, MAFB, IRX3, DKK1, INHBA, COL12A1, FOXD1, LOX, NCOA3, NT5E, MRTFA, CCND1, COL1A1, FOXF2, NPRL3, THBS1, GLI2, CCN1, HOOK2,
GATA3, NR2F1, FST, SMIM29, CD44, WNT5A, HIC1, FLRT2, FOSL1, JUN, CCN2, EBF1, NELL2, GATD3, C1QTNF1, EFNA5, DHX8, LTBP3, EPAS1, TNC, LTBP1, TGFB2, MELTF, MECOM, CPA4,
DDR2, PDGFRA, ADAM12, SFRP1, ID1, EGFR, HAS2, LEF1, MYC, HHAT, IGFBP3, EGLN3, RUNX3, SYNPO, IGFBP5, COL4A1, NRP1, DUSP12, ATF3, MAF, SERPINE2, FOSB, PRRX1, EFNB2, GADD45B,
ZFHX3, NR4A2, TGM2, CYP26B1, STC2, PGF, IGFBP7, PLPPR3, FN1, FSCN1, NFIA, GREM1, LPAR1, CAV1, GDF15, MN1, CDH13, THBS2, CRISPLD2, MEF2C, VCAN, EDN1, CYP1B1, NPAS2, SMAD3,
EGR3, MMP2, GBX2, GATA2, JAG1, EMP1, RUNX2, NFIX, SERPINB8, LAMC2, ARL4C, TWIST2, FOXA2, NRG1, SLIT2, ADAMTS1, DDIT4, KIF26B, MLF2, CREB3L1, ID3, DUSP4, ACKR3, MICAL2, COL8A1,
SLC16A3, COL6A3, SEMA3C, PLAU, FBN1, THBD, CXCL12, TNS3, SIX2, THSD4, LIF, FZD2, TWIST1, VDR, JUNB, TBX18, SPOCK1, VSIG2, COL4A2, BMP4, MSX1, LRIG1, SOCS3, CXCL10, PTHLH,
SGK1, ID2, BCL6, FLI1, COL18A1, PMEPA1, FGFR1, MT2A, CACNA1A, PHLDA1, GJA1, TBX4, RHOB, FOXA1, KLF6, ENC1, ERG, DUSP5, SULF2, PITX2, PPARG, BMPER, PAPPA, SALL1, DUSP6,
SLC7A11, VIM, EDNRA, BTG2, F2R, CDKN1A, CD82, ADM, ESR1, COL13A1, HLX, FOSL2, FAT1, ETV4, ITGA2, EN1, TIMP3, IGFBP6, FHL2, PROX1, BCL11A, KLF5, FBN2, AXL, IRF8,
SMAD6, MRC2, SNAI1, ANK1, EDIL3, IER3, SMAD7, ACTA2, ANKRD1, TM4SF1, IRX5, PCDH7, COL1A2, HTRA1, ST3GAL1, EPHA2, SMOC1, GAS1, MLPH, CEBPB, UBASH3B, COL6A2, NOG, SIX1, HOXC6,
MGLL, HS3ST3B1, NDRG1, EPHA4, NTRK2, SPRY4, SLC6A2, COL16A1, LOXL1, PDGFRB, DKK3, TGFBR2, EBF2, TFAP2A, KRT7, EFNA2, FZD8, HOXA5, NNMT, DPYSL2, MEIS1, GATA4, CNTN1, PRDM16, ZBTB16,
KLF12, IRS1, G0S2, FOXD2, FGFR2, HOXB5, SOX4, TFAP2C, NFATC2, SHANK2, BDNF, PRSS23, IL7R, ZEB1, FLT1, DLX3, PDE10A, SULF1, CDKN2A, PIK3R1, CEBPD, AHNAK, ALX4, CREB5

Transcription factor: FOXL1 (forkhead box L1)
